D-glucose:sodium symporter activity
Bos taurus, Gene Ontology annotations

Enables the transfer of a solute or solutes from one side of a membrane to the other according to the reaction: D-glucose(out) + Na+(out) = D-glucose(in) + Na+(in).

Identifier: GO:0005412
Synonyms: glucose:sodium symporter activity; sodium/glucose symporter activity
Parent terms: is a carbohydrate:monoatomic cation symporter activity; is a solute:sodium symporter activity; is a D-glucose transmembrane transporter activity
Aspect: molecular function
Evidence codes: IBA biological aspect of ancestor; IEA electronic annotation; ISS sequence or structural similarity

Genes annotated directly (3):
- SLC5A3 (solute carrier family 5 member 3): enables, IEA
- SLC5A11 (solute carrier family 5 member 11): enables, ISS
- SLC5A1 (solute carrier family 5 member 1): enables, IBA; IEA
